Organism: Saccharomyces cerevisiae S288C
Source: Alliance of Genome Resources disease annotations
Evidence codes: IEA electronic annotation

Associated genes (36):
- YAP1802 (Yap1802p): marker via orthology, IEA based on Snap91 (Rno)
- ENT1 (epsin): marker via orthology, IEA based on Epn1 (Rno)
- TDH1 (glyceraldehyde-3-phosphate dehydrogenase (phosphorylating) TDH1): implicated via orthology, IEA based on Gapdh (Rno)
- ULA1 (Ula1p): marker via orthology, IEA based on Nae1 (Rno)
- PKC1 (protein kinase C): marker via orthology, IEA based on PRKCG (Hsa)
- KSS1 (mitogen-activated serine/threonine-protein kinase KSS1): implicated via orthology, IEA based on Mapk1 (Rno), Mapk3 (Rno)
- GLN1 (glutamate--ammonia ligase): marker via orthology, IEA based on Glul (Rno)
- RIM11 (serine/threonine protein kinase RIM11): implicated via orthology, IEA based on Gsk3b (Rno)
- TDH2 (glyceraldehyde-3-phosphate dehydrogenase (phosphorylating) TDH2): implicated via orthology, IEA based on Gapdh (Rno)
- APL1 (Apl1p): marker via orthology, IEA based on Ap2b1 (Rno)
- FUS3 (mitogen-activated serine/threonine-protein kinase FUS3): implicated via orthology, IEA based on Mapk1 (Rno), Mapk3 (Rno)
- MGE1 (mitochondrial nucleotide exchange factor MGE1): marker via orthology, IEA based on Grpel1 (Rno)
- SOD1 (superoxide dismutase SOD1): implicated via orthology, IEA based on Sod1 (Rno)
- ENT2 (epsin): marker via orthology, IEA based on Epn1 (Rno)
- VVS1 (Vvs1p): marker via orthology, IEA based on Slc2a1 (Rno)
- SUI2 (translation initiation factor eIF2 subunit alpha): implicated via orthology, IEA based on Eif2s1 (Rno)
- FOL2 (GTP cyclohydrolase I): marker via orthology, IEA based on Gch1 (Rno)
- SSE2 (adenyl-nucleotide exchange factor SSE2): implicated via orthology, IEA based on Hspa4 (Rno)
- APL2 (Apl2p): marker via orthology, IEA based on Ap2b1 (Rno)
- POL4 (DNA-directed DNA polymerase IV): marker via orthology, IEA based on Polb (Rno)
- VPS73 (putative sugar transporter): marker via orthology, IEA based on Slc2a1 (Rno)
- SIR2 (NAD-dependent histone deacetylase SIR2): implicated via orthology, IEA based on Sirt1 (Rno)
- ABF2 (DNA-binding protein ABF2): marker via orthology, IEA based on Hmgb1 (Rno)
- TOR2 (phosphatidylinositol kinase-related protein kinase TOR2): implicated via orthology, IEA based on Mtor (Rno)
- AQY1 (Aqy1p): marker via orthology, IEA based on Aqp4 (Rno)
- DYN2 (dynein light chain): marker via orthology, IEA based on Dynll1 (Rno)
- VPS30 (beclin 1): implicated via orthology, IEA based on Becn1 (Rno)
- FRE7 (putative ferric-chelate reductase): marker via orthology, IEA based on Nox1 (Rno)
- HST1 (histone deacetylase HST1): implicated via orthology, IEA based on Sirt1 (Rno)
- PTP3 (tyrosine protein phosphatase PTP3): marker via orthology, IEA based on Ptprz1 (Rno)
- TDH3 (glyceraldehyde-3-phosphate dehydrogenase (phosphorylating) TDH3): implicated via orthology, IEA based on Gapdh (Rno)
- OGG1 (8-oxoguanine glycosylase OGG1): marker via orthology, IEA based on Ogg1 (Rno)
- TOR1 (phosphatidylinositol kinase-related protein kinase TOR1): implicated via orthology, IEA based on Mtor (Rno)
- HMX1 (Hmx1p): marker via orthology, IEA based on Hmox1 (Rno) | implicated via orthology, IEA based on HMOX1 (Hsa), Hmox1 (Rno)
- RAD26 (DNA-dependent ATPase RAD26): marker via orthology, IEA based on Ercc6 (Rno)
- MRK1 (putative serine/threonine protein kinase MRK1): implicated via orthology, IEA based on Gsk3b (Rno)

Disease: middle cerebral artery infarction
NECROSIS occurring in the MIDDLE CEREBRAL ARTERY distribution system which brings blood to the entire lateral aspects of each CEREBRAL HEMISPHERE. Clinical signs include impaired cognition; APHASIA; AGRAPHIA; weak and numbness in the face and arms, contralaterally or bilaterally depending on the infarction.
Identifier: DOID:3525
Synonyms: cerebral infarction, middle cerebral artery; Left Middle Cerebral Artery Infarction; MCA Infarction; MCAO; Middle Cerebral Artery Circulation Infarction; Middle Cerebral Artery Embolic Infarction
Parent terms: is a cerebral infarction; is a cerebral arterial disease
